Dendrobium officinale: curated Gene Ontology annotations
Source: UniProt-GOA
Evidence codes: EXP inferred from experiment; IDA direct assay

GDP-mannose biosynthetic process (biological process, GO:0009298)
- PMM (Phosphomannomutase): involved in, IDA PMID:9003801

phosphomannomutase activity (molecular function, GO:0004615)
- PMM: enables, IDA PMID:9003801

cytoplasm (cellular component, GO:0005737)
- PMM: located in, EXP PMID:27987037
